Organism: Homo sapiens
Source: Harmonizome dataset GO Biological Process Annotations
Set type: biological process
Association: gene-biological process associations from curated gene annotations
Measurement: association by literature curation

Genes (31):
ADGRL1, AMIGO1, AMIGO2, AMIGO3, CADM1, CADM3, CBLN1, CD164, CD209, CDH2, CDH4, CXADR, DCHS1, FAT4, GRID2, ICAM1, IL1RAPL1, ITGA4, ITGA5, ITGAL, JAML, L1CAM, NECTIN1, NLGN1, PTPRD,
REG3A, SCARF2, SELE, SELP, UMOD, VCAM1

Gene list: heterophilic cell-cell adhesion via plasma membrane cell adhesion molecules
The attachment of an adhesion molecule in one cell to a nonidentical adhesion molecule in an adjacent cell. (Gene Ontology, GO_0007157)
Link: http://amigo.geneontology.org/amigo/term/GO:0007157
